Disease: rhabdoid cancer
Species: Rattus norvegicus
Database: Alliance of Genome Resources disease annotations
Description: A childhood kidney neoplasm that is located in the kidney, liver, muscle, heart, lung, soft tissues, skin and central nervous system.
Identifier: DOID:3672
Synonyms: malignant rhabdoid tumour; rhabdoid sarcoma; rhabdoid tumor; rhabdoid tumors
Parent terms: is a childhood kidney cancer; is a Complex and Mixed Neoplasms
Child terms with annotated genes: atypical teratoid rhabdoid tumor (2)
Evidence codes: IEA electronic annotation

Associated genes (2):
- Smarcb1 (SWI/SNF related BAF chromatin remodeling complex subunit B1): marker via orthology, IEA based on SMARCB1 (Hsa) | implicated via orthology, IEA based on SMARCB1 (Hsa), Snr1 (Dme)
- Myc (MYC proto-oncogene, bHLH transcription factor): marker via orthology, IEA based on MYC (Hsa)

Further genes annotated to more specific terms (1):
Gpc3
